Organism: Mus musculus
Source: Gene Ontology annotations
Aspect: biological process
Evidence codes: IBA biological aspect of ancestor; IDA direct assay; IEA electronic annotation; IMP mutant phenotype; ISO sequence orthology

Genes annotated directly (11):
- Srsf1 (serine and arginine-rich splicing factor 1): involved in, IDA (part of mRNA stabilization) PMID:21822258; IMP (part of mRNA stabilization) PMID:21822258
- Traf2 (TNF receptor-associated factor 2): involved in, IDA (part of mRNA stabilization) PMID:21822258; IMP (part of mRNA stabilization) PMID:21822258
- Traf6 (TNF receptor-associated factor 6): involved in, IDA PMID:19825828; IMP PMID:19825828
- Il17f (interleukin 17F): involved in, IEA; ISO
- Ikbke (inhibitor of kappaB kinase epsilon): involved in, IDA (part of immune response; part of gene expression) PMID:21822257
- Il17ra (interleukin 17 receptor A): involved in, IDA PMID:19825828; IDA PMID:28561022; IDA PMID:33723527; IBA; 2 more
- Traf3ip2 (TRAF3 interacting protein 2): involved in, IMP (part of inflammatory response; part of gene expression; part of neutrophil activation) PMID:19155512; IDA PMID:19825828; IMP PMID:19825828; IMP (part of inflammatory response) PMID:20303295; 7 more
- Usp25 (ubiquitin specific peptidase 25): involved in, IDA (part of cytokine production; part of immune response; part of I-kappaB phosphorylation; part of mRNA metabolic process; part of stress-activated protein kinase signaling cascade) PMID:23042150; IMP (part of cytokine production; part of immune response; part of I-kappaB phosphorylation; part of mRNA metabolic process; part of stress-activated protein kinase signaling cascade) PMID:23042150
- Notch1 (notch 1): involved in, IDA PMID:28561022
- Traf5 (TNF receptor-associated factor 5): involved in, IDA (part of mRNA stabilization) PMID:21822258; IMP (part of mRNA stabilization) PMID:21822258
- Il17a (interleukin 17A): involved in, IEA; ISO

Genes annotated directly: involved in, IBA (4):
- Il17rb (interleukin 17 receptor B)
- Il17rd (interleukin 17 receptor D)
- Il17re (interleukin 17 receptor E)
- Il17rc (interleukin 17 receptor C)

GO term: interleukin-17-mediated signaling pathway
The series of molecular signals initiated by interleukin-17 binding to its receptor on the surface of a target cell, and ending with the regulation of a downstream cellular process, e.g. transcription.
Identifier: GO:0097400
Synonyms: IL-17-mediated signaling pathway; IL-17-mediated signalling pathway; interleukin-17-mediated signalling pathway
Parent terms: is a cytokine-mediated signaling pathway; part of cellular response to interleukin-17
